microRNA set: CSTF2T
Species: Homo sapiens
Database: miEAA, NPInter mature

microRNAs (25):
- hsa-miR-1271-5p
- hsa-miR-135b-3p
- hsa-miR-142-3p
- hsa-miR-182-3p
- hsa-miR-2054
- hsa-miR-3120-3p
- hsa-miR-3153
- hsa-miR-363-3p
- hsa-miR-377-3p
- hsa-miR-545-3p
- hsa-miR-548a-5p
- hsa-miR-548b-3p
- hsa-miR-548c-3p
- hsa-miR-548d-3p
- hsa-miR-548h-5p
- hsa-miR-548i
- hsa-miR-548j-5p
- hsa-miR-548n
- hsa-miR-548p
- hsa-miR-548w
- hsa-miR-559
- hsa-miR-570-3p
- hsa-miR-593-3p
- hsa-miR-759
- hsa-miR-96-3p
